Diamond-Blackfan anemia 17
Rattus norvegicus, Alliance of Genome Resources disease annotations

A Diamond-Blackfan anemia that has material basis in heterozygous mutation in the RPS27 gene on chromosome 1q21.3.

Identifier: DOID:0111880
Synonyms: DBA17; RPS27-RELATED CONDITION; RPS27-related Diamond-Blackfan anemia
Parent terms: is a autosomal dominant disease; is a Diamond-Blackfan anemia
Evidence codes: IEA electronic annotation

Associated genes (2):
- Rps27l3 (ribosomal protein S27 like 3): implicated via orthology, IEA based on RPS27 (Hsa)
- Rps27 (ribosomal protein S27): implicated via orthology, IEA based on RPS27 (Hsa)
